Organism: Homo sapiens
Source: miEAA, miRWalk GO mature

microRNAs (53):
- hsa-let-7b-5p
- hsa-miR-1-3p
- hsa-miR-100-5p
- hsa-miR-106a-5p
- hsa-miR-106b-5p
- hsa-miR-10a-5p
- hsa-miR-125b-5p
- hsa-miR-130b-3p
- hsa-miR-130b-5p
- hsa-miR-132-3p
- hsa-miR-140-5p
- hsa-miR-146b-5p
- hsa-miR-149-5p
- hsa-miR-150-5p
- hsa-miR-17-5p
- hsa-miR-181b-5p
- hsa-miR-181c-5p
- hsa-miR-181d-5p
- hsa-miR-182-5p
- hsa-miR-186-5p
- hsa-miR-192-5p
- hsa-miR-193b-3p
- hsa-miR-194-5p
- hsa-miR-19b-1-5p
- hsa-miR-200b-3p
- hsa-miR-200c-3p
- hsa-miR-20a-5p
- hsa-miR-21-5p
- hsa-miR-212-3p
- hsa-miR-215-5p
- hsa-miR-221-3p
- hsa-miR-222-3p
- hsa-miR-23b-3p
- hsa-miR-24-3p
- hsa-miR-25-3p
- hsa-miR-26a-5p
- hsa-miR-26b-5p
- hsa-miR-29a-3p
- hsa-miR-30a-3p
- hsa-miR-30c-5p
- hsa-miR-324-5p
- hsa-miR-335-5p
- hsa-miR-374a-5p
- hsa-miR-429
- hsa-miR-484
- hsa-miR-615-3p
- hsa-miR-633
- hsa-miR-675-5p
- hsa-miR-744-5p
- hsa-miR-9-5p
- hsa-miR-92a-3p
- hsa-miR-93-5p
- hsa-miR-99a-5p

microRNA set: GO0048565 digestive tract development
